Set: PMC4467679-12967 2015 546 MOESM3 ESM.csv--TP53 TP53
Species: Homo sapiens
Database: Enrichr library Rummagene transcription factors
Study: PMC4467679
Set type: gene sets mined from supplementary tables of open-access papers
Resource: https://rummagene.com/

Genes (519):
ABCA1, ABL2, ABLIM1, ACP5, ACTC1, ACTR2, ADA, ADCY6, ADORA2A, AGER, AGO2, AGT, AIP, AKAP11, AKAP12, AKR1C1, AKR1C2, AKR1C3, AKR1C4, AKT1, AMOTL2, ANAPC2, ANKHD1, ANKHD1-EIF4EBP3, AP1B1,
AP1G1, AP2S1, APLP2, APPBP2, AR, ARF1, ARFIP1, ARHGAP5, ARIH2, ARPC4, ARRB2, ASAP1, ASF1A, ASIC1, ATF7IP, ATG7, ATP5F1C, ATP6AP1, ATP6V1E1, ATXN1, BAK1, BCL10, BCL2A1, BCL3, BDKRB2,
BHLHE40, BLMH, BMP6, BMPR1B, BNIP3L, BRCA1, BRMS1, BTG1, BTG2, C3, CACNB4, CADM1, CALCOCO2, CALM1, CAMK1, CAMK2G, CAP1, CAPN1, CARD10, CASP3, CASP8, CAV2, CBL, CCDC106, CCDC85B,
CCNA2, CCR2, CCR5, CCR7, CD22, CD247, CD3D, CD4, CD44, CDC42, CDC73, CDCA8, CDK5, CDK9, CDKN1A, CDKN1B, CDKN2A, CEBPB, CFL1, CHAF1A, CHD3, CHD8, CHEK2, CLIC1, CLIC5,
CLU, COIL, COL4A2, COL4A6, COPB1, CPNE1, CREB3, CREBBP, CRKL, CRP, CSF1R, CSNK1A1, CSNK1E, CSNK2A1, CSNK2A2, CSNK2A3, CSPG4, CTBP2, CTNNB1, CTSB, CTSL, CTSV, CXCR3, DAB2, DAG1,
DAZAP2, DCTD, DCTN2, DENND2B, DHFR, DHFR2, DLG1, DLG2, DLG3, DLG4, DOK1, DOK2, DUSP1, DYNLL1, EDEM1, EEF1A1, EEF1A1P5, EGR2, EHD1, EIF2B4, EIF2S1, EIF3E, EIF4G3, EIF6, ELAVL1,
EMD, EMG1, ENAH, EP300, EPHA2, EPOR, EPS8L1, ERBB4, ERG28, ESR1, EWSR1, EXOC7, EXOSC4, EXOSC5, F2, F2R, F9, FAS, FBL, FGFR1, FHL2, FNTA, FPGT-TNNI3K, FPR1, FST,
FUBP1, FYN, GABBR1, GANAB, GAPDH, GAS6, GEMIN4, GGA1, GIPC1, GNAI1, GNAI2, GNAQ, GOLM1, GPRASP1, GRAP2, GRB2, GRIK1, GRK6, GSK3A, GSK3B, GTF2A1L, GTF2B, GTF2F2, GTF2H2, GTF2H2C,
GTF2H2C_2, GYS1, GZMB, GZMH, H4C1, H4C11, H4C12, H4C13, H4C14, H4C15, H4C16, H4C2, H4C3, H4C4, H4C5, H4C6, H4C8, H4C9, HAP1, HBA1, HBA2, HDAC1, HDAC5, HMGB1, HMGN2,
HNF1A, HOMER2, HOOK2, HSP90AA1, HSP90AA4P, HSP90B1, HSP90B2P, HSPA4, HSPG2, HSPH1, HTT, IFIT3, IFNAR2, IGF2R, IGFBP5, IGFBP7, IL13RA2, IL16, IL18, IL1B, INHBC, IQGAP2, IRF2, IRS1, ITGA4,
ITGAL, ITGAM, ITGAX, ITGB1, ITPR1, ITSN1, JAK2, JUN, JUNB, KCNAB2, KCNMB1, KCTD13, KDR, KLK1, KLRD1, KMT2A, KPNA2, KPNA3, KPNB1, KRAS, KRT15, LBR, LDB1, LGALS3, LGALS8,
LHCGR, LIMK1, LIPC, LMO3, LPP, LSM2, LYST, MAP1B, MAP2K7, MAP3K7, MAPK1, MAPK9, MAPRE1, MAX, MBD2, MCRS1, MDFI, MDM2, MDM4, MED1, MED7, MEIS1, MET, MMP1, MMP13,
MMP14, MOB1A, MOB4, MRPL20, MTA1, MTNR1A, MUC1, MYD88, MYO1C, MYO9B, MYOZ2, NCOA6, NDN, NDRG2, NEDD4, NFE2L1, NFE2L2, NFIC, NFKB2, NFU1, NFYC, NHERF1, NIF3L1, NME1, NOS1,
NR1D2, NR3C1, NR4A1, NRIP1, NSFL1C, NSMF, NTAQ1, NTRK3, NUP62, NXF1, OAZ1, ORC4, ORC5, P4HB, PABPC1, PABPC3, PATJ, PCBP2, PEX19, PFDN1, PFDN5, PFN1, PHF10, PHYHIP, PIK3R1,
PIM1, PIM2, PIN1, PITX2, PLAT, PLCG1, PLD2, PLP2, PNN, POLR1G, POLR2A, POLR2C, POMC, POP7, PPARA, PPBP, PPFIA1, PPP2R5B, PPP4C, PRKACA, PRKAR2A, PRKCA, PRKCB, PRKCG, PRKCZ,
PRKDC, PRKG1, PRMT1, PRMT5, PRNP, PRPF40A, PRRC2A, PSEN1, PSMA1, PSMA7, PSMD2, PSTPIP1, PTK2, PTMA, PTN, PTPN13, PTPN6, RAB11B, RAB35, RAB5A, RAB6A, RAB6C, RAB6D, RAC1, RAD23B,
RAD9A, RALB, RALGDS, RAP1A, RASSF1, RBM48, RBMX, RBPMS, RERE, RGS19, RHOQ, ROPN1, ROPN1B, RPA1, RPLP1, RPN1, RPN2, RPS3A, RPS6KA1, RTN3, RUNX1T1, RUSC2, RUVBL1, SAA1, SAA2,
SEC61B, SERPINA1, SETDB1, SGK1, SHANK1, SHC1, SIM1, SKP1, SMAD1, SMAD3, SMAD4, SMAD9, SMURF2, SNRPA, SNX3, SNX6, SOCS1, SOD1, SORBS2, SOSTDC1, SOX10, SP1, SPACDR, SPAG5, SPARC,
SPTAN1, SRC, SSTR4, STAT3, STAT5A, STAT5B, STK11, STRN, STX1A, STX8, STXBP2, SUPT5H, SVIL, SYK, TAF1, TAF1L, TAF4, TAL1, TAX1BP1, TCF3, TENT5A, TGFA, TGFBI, TGFBR1, TGIF1,
THAP1, TIMM8A, TNK2, TNNI3K, TNPO1, TOM1L1, TP53BP1, TP53BP2, TPT1, TPT1P8, TPTEP2-CSNK1E, TRAPPC3, TRIM24, TRIM29, TRIP12, TRIP6, TSC22D1, TSG101, TSPAN4, TSPYL2, U2AF2, UBE2E1, UBE2E3, UBE2I, UBE3A,
UBQLN4, UNC119, UPF3A, VAMP3, VAV1, VCAN, VIM, VWF, WT1, XPO1, XPO7, XRCC1, YES1, YWHAQ, YWHAZ, YY1, ZAP70, ZBTB16, ZNF638
